Organism: Sus scrofa
Source: Gene Ontology annotations
Aspect: biological process
Evidence codes: IBA biological aspect of ancestor; IEA electronic annotation; ISS sequence or structural similarity

Genes annotated directly (5):
- CDH2 (cadherin 2): involved in, IBA; IEA
- FLCN (folliculin): involved in, IEA
- FLOT1 (flotillin 1): involved in, IEA
- NR1H4 (nuclear receptor subfamily 1 group H member 4): involved in, IEA
- PKP4 (plakophilin 4): involved in, ISS

Genes annotated directly: involved in, IBA (17):
CDH4, CDH11, CDH12, CDH20, CDH7, CDH22, CDH10, CDH13, CDH9, CDH5, CDH15, CDH6, CDH18, CDH19, CDH24, CDH3, CDH17

Further genes annotated to more specific terms (44):
TBCD, MARVELD3, VCL, MPP7, MICALL2, PKP3, PKP2, CD9, DSG3, CLDN9, GJB6, CTNNB1, OCLN, PRKCA, HIPK1, RAMP2, OCEL1, PKN2, RAB13, POF1B, CLDN1, GJA5, ACTG1, PECAM1, JUP,
GJB2, LSR, ACTB, ILDR1, ESAM, SMAD7, MPDZ, NPHS1, CNTNAP1, CDH1, PKP1, FRMPD2, PATJ, JAM3, GJC1, RHOA, FBF1, PTPRO, PAK2

GO term: cell-cell junction assembly
The aggregation, arrangement and bonding together of a set of components to form a junction between cells.
Identifier: GO:0007043
Synonyms: intercellular junction assembly
Parent terms: is a cell junction assembly; is a cell-cell junction organization
Child terms with annotated genes: desmosome assembly (7); gap junction assembly (4); paranodal junction assembly (2); adherens junction assembly (10); filtration diaphragm assembly (2); apical junction assembly (19); tight junction assembly (21)
